# combined oxidative phosphorylation deficiency 46

Organism: Drosophila melanogaster
Source: Alliance of Genome Resources disease annotations
Evidence codes: IEA electronic annotation

A combined oxidative phosphorylation deficiency that has material basis in homozygous or compound heterozygous mutation in the MRPS23 gene on chromosome 17q22.

Associated genes (1):
- mRpS23 (mitochondrial ribosomal protein S23): implicated via orthology, IEA based on MRPS23 (Hsa)

Identifier: DOID:0112115
Synonyms: COXPD46; MRPS23-related condition
Parent terms: is a autosomal recessive disease; is a combined oxidative phosphorylation deficiency
